# carbohydrate transmembrane transporter activity

Organism: Macaca mulatta
Source: Gene Ontology annotations
Aspect: molecular function
Evidence codes: IEA electronic annotation

Enables the transfer of carbohydrate from one side of a membrane to the other.

Genes annotated directly (1):
- TMEM144 (transmembrane protein 144): enables, IEA

Further genes annotated to more specific terms (32):
- AQP10 (aquaporin 10)
- AQP11 (aquaporin 11)
- AQP2 (aquaporin 2)
- AQP3 (aquaporin 3)
- AQP7 (aquaporin 7)
- AQP9 (aquaporin 9)
- FDFT1 (farnesyl-diphosphate farnesyltransferase 1)
- LOC715795 (solute carrier family 2, facilitated glucose transporter member 3)
- MIF (macrophage migration inhibitory factor)
- SLC23A1 (solute carrier family 23 member 1)
- SLC23A2 (solute carrier family 23 member 2)
- SLC2A1 (solute carrier family 2 member 1)
- SLC2A10 (solute carrier family 2 member 10)
- SLC2A11 (solute carrier family 2 member 11)
- SLC2A12 (solute carrier family 2 member 12)
- SLC2A2 (solute carrier family 2 member 2)
- SLC2A3 (solute carrier family 2 (facilitated glucose transporter), member 3)
- SLC2A4 (solute carrier family 2 member 4)
- SLC2A5 (solute carrier family 2 member 5)
- SLC2A7 (solute carrier family 2 member 7)
- SLC2A8 (solute carrier family 2 member 8)
- SLC2A9 (solute carrier family 2 member 9)
- SLC45A1 (solute carrier family 45 member 1)
- SLC45A2 (solute carrier family 45 member 2)
- SLC45A3 (solute carrier family 45 member 3)
- SLC45A4 (solute carrier family 45 member 4)
- SLC50A1 (solute carrier family 50 member 1)
- SLC5A1 (solute carrier family 5 member 1)
- SLC5A10 (solute carrier family 5 member 10)
- SLC5A2 (solute carrier family 5 member 2)
- SLC5A3 (solute carrier family 5 member 3)
- SLC5A9 (solute carrier family 5 member 9)

Identifier: GO:0015144
Parent terms: is a transmembrane transporter activity
Child terms with annotated genes: carbohydrate:monoatomic cation symporter activity (11); oligosaccharide transmembrane transporter activity (4); glycerol transmembrane transporter activity (6); sugar transmembrane transporter activity (24)
